Organism: Homo sapiens
Source: Enrichr library Rummagene signatures
Set type: gene sets mined from supplementary tables of open-access papers
Resource: https://rummagene.com/

Labelled down (31):
- ANGEL2 (angel homolog 2)
- APBB1 (amyloid beta precursor protein binding family B member 1)
- B4GALT1 (beta-1,4-galactosyltransferase 1)
- BAHD1 (bromo adjacent homology domain containing 1)
- CHCHD4 (coiled-coil-helix-coiled-coil-helix domain containing 4)
- CHKA (choline kinase alpha)
- CNPY4 (canopy FGF signaling regulator 4)
- GPBP1 (GC-rich promoter binding protein 1)
- KRT2 (keratin 2)
- MAP2K7 (mitogen-activated protein kinase kinase 7)
- MAPK1IP1L (mitogen-activated protein kinase 1 interacting protein 1 like)
- MAU2 (MAU2 sister chromatid cohesion factor)
- MBD4 (methyl-CpG binding domain 4, DNA glycosylase)
- MED22 (mediator complex subunit 22)
- NFIA (nuclear factor I A)
- NFIX (nuclear factor I X)
- NRF1 (nuclear respiratory factor 1)
- PFKFB3 (6-phosphofructo-2-kinase/fructose-2,6-biphosphatase 3)
- PIAS4 (protein inhibitor of activated STAT 4)
- PLXNA1 (plexin A1)
- PPP2CA (protein phosphatase 2 catalytic subunit alpha)
- PTTG1 (PTTG1 regulator of sister chromatid separation, securin)
- PTTG2 (pituitary tumor-transforming 2)
- PTTG3P (pituitary tumor-transforming 3, pseudogene)
- SCYL3 (SCY1 like pseudokinase 3)
- TATDN2 (TatD DNase domain containing 2)
- TFDP1 (transcription factor Dp-1)
- TFDP3 (transcription factor Dp family member 3)
- TIPE1 (TNF alpha induced protein 8 like 1)
- TPRKB (TP53RK binding protein)
- VTN (vitronectin)

Gene list: PMC9700269-mmc6.xlsx-Down GO2Protein-Gene Name
Study: PMC9700269
